Organism: Mus musculus
Source: miEAA, miRBase Seed family mature

microRNAs (2):
mmu-miR-330-5p, mmu-miR-326-3p

microRNA set: CUCUGGG
